GO term: positive regulation of lipid transport
Species: Drosophila melanogaster
Database: Gene Ontology annotations
Description: Any process that activates or increases the frequency, rate or extent of the directed movement of lipids into, out of or within a cell, or between cells, by means of some agent such as a transporter or pore.
Identifier: GO:0032370
Synonyms: up regulation of lipid transport; up-regulation of lipid transport; upregulation of lipid transport
Parent terms: is a regulation of lipid transport; is a positive regulation of transport; is a positive regulation of lipid localization
Regulates: positively regulates lipid transport
Child terms with annotated genes: positive regulation of sterol transport (1); positive regulation of steroid hormone secretion (1)
Aspect: biological process
Evidence codes: IMP mutant phenotype

Genes annotated directly (2):
- Apoltp (Apolipoprotein lipid transfer particle): involved in, IMP PMID:26121667
- LpR2 (Lipophorin receptor 2): involved in, IMP PMID:26121667

Further genes annotated to more specific terms (2):
- Itpr (Inositol 1,4,5,-trisphosphate receptor)
- LRP1 (LDL receptor protein 1)
